Gene list: TG(22:1(13Z)/24:0/22:4(7Z,10Z,13Z,16Z))
Species: Homo sapiens
Database: Harmonizome dataset HMDB Metabolites of Enzymes
Link: http://www.hmdb.ca/metabolites/HMDB51518
Set type: metabolite
Association: protein-metabolite associations by manual literature curation
Measurement: association by literature curation

Genes (34):
APOA1 APOA4 APOA5 APOB APOC3 APOE CD36 CEL CES1 CETP CPT1A CPT1B CPT2 DGAT1 DGAT2 LIPA LIPC LIPE LIPF LIPG LPL MGLL MOGAT1 MOGAT2 MOGAT3
MTTP P4HB PLB1 PNLIP PNLIPRP1 PNLIPRP2 PNPLA3 PNPLA4 SLC27A1
